Organism: Danio rerio
Source: ZFIN single-gene phenotypes, by affected structure or process
Aspect: biological process

Genes whose perturbation gives this phenotype (1):
- cygb2 (cytoglobin 2): (decreased process quality) cygb2<pt801a/pt801a> (AB) ZDB-PUB-231215-10

Phenotype: positive regulation of nitric oxide biosynthetic process
Any process that activates or increases the frequency, rate or extent of the chemical reactions and pathways resulting in the formation of nitric oxide.
Identifier: GO:0045429
Synonyms: positive regulation of nitric oxide anabolism; positive regulation of nitric oxide biosynthesis; positive regulation of nitric oxide formation; positive regulation of nitric oxide synthesis; up regulation of nitric oxide biosynthetic process; up-regulation of nitric oxide biosynthetic process
Parent terms: is a positive regulation of biosynthetic process; is a regulation of nitric oxide biosynthetic process
Regulates: positively regulates nitric oxide biosynthetic process
